ANAPC1
Homo sapiens, Harmonizome dataset Pathway Commons Protein-Protein Interactions

anaphase promoting complex subunit 1. This gene encodes a subunit of the anaphase-promoting complex. This complex is an E3 ubiquitin ligase that regulates progression through the metaphase to anaphase portion of the cell cycle by ubiquitinating proteins which targets them for degradation. [provided by RefSeq, Dec 2011] (NCBI Entrez Gene Database, 64682)

Link: http://www.ncbi.nlm.nih.gov/gene/64682
Set type: interacting protein
Association: protein-protein associations from low-throughput or high-throughput protein-protein interaction data
Measurement: association by data aggregation

Genes (1191):
AAR2 ABCF1 ABCF3 ACACA ACIN1 ACTA2 ACTB ACTBL2 ACTL6A ACTR1A ACTR2 ACTR3 ADNP AFDN AFF4 AFG2A AFG2B AHCTF1 AHCY AHNAK AHSA1 AHSG AIFM1 AKAP8 ALB
ALDH18A1 ALDH1B1 ALMS1 AMER1 AMOT AMOTL1 AMOTL2 AMPD1 ANAPC10 ANAPC11 ANAPC13 ANAPC15 ANAPC16 ANAPC2 ANAPC4 ANAPC5 ANAPC7 ANLN ANXA11 ANXA4 ANXA7 ANXA8 ANXA8L1 AP1B1 AP3B1
APBB1IP APC APC2 API5 AQR ARAP1 ARCN1 ARF4 ARF5 ARFGEF2 ARFIP1 ARGLU1 ARHGEF1 ARHGEF12 ARHGEF2 ARID1A ASAH1 ATG3 ATG4B ATG7 ATM ATP5F1A ATP5F1B ATR ATRX
AURKA AURKB BABAM1 BAG2 BAG4 BAG5 BAZ1A BCAS2 BCL7C BCLAF1 BID BLM BRCC3 BRD2 BRD4 BRD7 BRD8 BRIX1 BSG BTAF1 BUB1 BUB1B BUB3 BZW1 BZW2
C1orf52 C1QBP CA2 CAD CAND1 CAPG CAPZA1 CAPZA2 CAPZB CARD10 CARM1 CCDC77 CCDC85C CCDC88C CCNA2 CCNB1 CCNB2 CCNC CCNO CCNT1 CCP110 CCT2 CCT3 CCT4 CCT5
CCT6A CCT7 CCT8 CDC16 CDC20 CDC23 CDC25C CDC26 CDC27 CDC5L CDC73 CDH1 CDK1 CDK12 CDK17 CDK19 CDK3 CDK5 CDK8 CDK9 CDKN1A CDKN1B CDKN1C CDKN2AIP CEP192
CEP295 CEP72 CEP85 CEP89 CGN CHD1L CHD3 CHD4 CHD7 CHD8 CHD9 CHEK1 CHERP CKAP5 CKS1B CKS2 CLASP1 CLINT1 CLP1 CLTC CLTCL1 CMSS1 CNOT1 CNOT10 CNOT12
CNOT3 CNTROB COPA COPB1 COPB2 COPG1 COPG2 COPS2 COPS3 COPS5 COPS6 CORO1C CPAP CPNE3 CPS1 CPSF1 CPSF2 CPSF3 CPSF4 CPSF7 CPVL CSE1L CSK CSPP1 CSTA
CSTF3 CTNNA1 CTNNB1 CTNND1 CTPS1 CTTN CUL1 CUL7 CUL9 CWC15 CYLD DAP3 DAZAP1 DCAF7 DCTN1 DCTN2 DDB1 DDX1 DDX17 DDX19A DDX19B DDX20 DDX21 DDX23 DDX31
DDX39A DDX39B DDX3X DDX41 DDX42 DDX46 DDX47 DDX5 DDX50 DDX52 DDX6 DEPDC7 DGAT2L7P DHX15 DHX8 DHX9 DIAPH1 DIAPH3 DIDO1 DLAT DMAP1 DNAJA1 DNAJA2 DNAJA3 DNAJC10
DNAJC13 DNALI1 DNM1L DNM2 DOCK1 DOCK2 DOCK5 DOCK8 DOHH DOK1 DPF2 DRG1 DSG1 DSN1 DSP DTYMK DYNC1H1 DYNC1LI1 DYNC1LI2 EBNA1BP2 ECPAS ECT2 EDC4 EEF1A1 EEF1A2
EEF1B2 EEF1D EEF1G EEF2 EEFSEC EFTUD2 EHD1 EHD4 EHMT1 EIF2B4 EIF2D EIF2S1 EIF2S2 EIF2S3 EIF3A EIF3B EIF3C EIF3D EIF3E EIF3F EIF3G EIF3H EIF3I EIF3K EIF3L
EIF3M EIF4A1 EIF4A2 EIF4A3 EIF4ENIF1 EIF4G2 EIF5B ELAVL1 ELF2 ELL2 ELP1 EML3 ENAH ENO1 ENTR1 EPB41L3 EPPK1 EPS8L2 ERAL1 ERC1 ERCC1 ERCC6L ESPL1 ETF1 ETV6
EWSR1 EXOC1 EXOC2 EXOC3 EXOC4 EXOC5 EXOC7 EXOSC10 EXOSC6 EZR FAF1 FAM199X FAM91A1 FANCD2 FANCI FASN FBL FBXL16 FBXO5 FEN1 FERMT1 FHOD1 FIP1L1 FKBP4 FLAD1
FLG FLG2 FLNB FLNC FOLR1 FOXC1 FOXK1 FOXK2 FUBP1 FUBP3 FUS FYCO1 FYTTD1 FZR1 G3BP2 GAK GAPDH GATAD2A GATAD2B GCN1 GDI2 GEMIN4 GEMIN6 GFAP GGH
GIGYF1 GLO1 GMPS GNA14 GNAI2 GNAS GNB1 GNB2 GNB3 GNB4 GOLGA1 GOLGB1 GPI GPS2 GRIP1 GSDME GSPT1 GSTP1 GTF2I GTF3C1 GTF3C2 GTF3C3 GTF3C4 GTF3C5 GTPBP1
GTPBP4 GULP1 H1-2 HADHA HAUS7 HBS1L HCFC1 HDAC1 HDAC2 HDAC6 HDLBP HECW2 HELLS HERC2 HIC2 HIP1R HIRA HLTF HNRNPA0 HNRNPA1 HNRNPA1L2 HNRNPA2B1 HNRNPA3 HNRNPAB HNRNPC
HNRNPCL1 HNRNPD HNRNPDL HNRNPF HNRNPH1 HNRNPH2 HNRNPH3 HNRNPK HNRNPL HNRNPM HNRNPR HNRNPU HNRNPUL1 HOMER1 HOMER3 HSD17B10 HSP90AA1 HSP90AB1 HSP90AB2P HSP90B1 HSPA12A HSPA1B HSPA1L HSPA4 HSPA4L
HSPA5 HSPA6 HSPA7 HSPA8 HSPA9 HSPB1 HSPD1 HSPH1 HTATSF1 HUWE1 IARS1 IDE IGF2BP1 IK ILF2 ILF3 ILK INSR INTS1 INTS12 INTS13 INTS3 INTS6 INTS8 IPO4
IPO5 IPO7 IPO9 IQGAP1 IQSEC1 ITPK1 JCAD JUP KANSL1 KCNH2 KDM1A KHDRBS1 KIAA1549 KIAA1671 KIF11 KIF20A KIF21A KIF24 KIF27 KIF2C KIF4A KIFBP KLHL12 KMT2D KNL1
KNSTRN KPNA1 KPNA2 KPNB1 KRT1 KRT10 KRT13 KRT14 KRT16 KRT2 KRT24 KRT5 KRT71 KRT75 KRT76 KRT77 KRT78 KRT9 KTI12 KYAT3 LAS1L LATS2 LDLRAP1 LENG9 LETM1
LGALS3BP LIMD1 LIMS1 LIN7C LMNA LMO7 LNX2 LONP1 LRRC1 LRRC40 LRRC47 LRWD1 LUC7L2 LUC7L3 LZTS2 MACF1 MAD1L1 MAD2L1 MAGED2 MAGEE2 MAGI1 MAP1A MAP1B MAP1LC3B MAP1S
MAP2K2 MAP2K3 MAP2K4 MAP2K7 MAP7 MARK2 MATR3 MBD3 MCL1 MCM3 MDC1 MDN1 MED1 MED10 MED11 MED12 MED12L MED13 MED13L MED14 MED15 MED16 MED17 MED18 MED19
MED20 MED21 MED22 MED23 MED24 MED25 MED26 MED27 MED28 MED29 MED30 MED31 MED4 MED6 MED7 MED8 MED9 MELK METTL13 MIA3 MIF MIPOL1 MIS12 MISP MLH1
MLKL MMP2 MOB1A MORF4L1 MORF4L2 MPDZ MPHOSPH9 MPP2 MRE11 MSH2 MSH6 MTA2 MTA3 MTREX MVP MYBBP1A MYH9 MYO15B NACC1 NAT10 NBN NCAPD2 NCAPG NCAPH NCKAP5L
NCOR1 NCOR2 NDC80 NEK2 NELFB NELFCD NEXN NF1 NFAT5 NFIC NFKB1 NFKB2 NFU1 NIBAN2 NIN NINL NIPBL NME7 NOC4L NOL8 NOLC1 NONO NOP56 NOP58 NOTCH1
NOTCH2 NPM1 NR2C2 NR2F2 NR2F6 NRF1 NRG1 NSF NSL1 NSUN2 NSUN5 NUCLEOLIN NUDC NUDT1 NUDT21 NUDT5 NUF2 NUMA1 NUP107 NUP153 NUP155 NUP160 NUP210 NUP37 NUP88
NUP93 OFD1 OLA1 ORC2 ORC3 OSBPL3 OSBPL6 OXSR1 PABPC1 PABPN1 PAGR1 PAICS PAK1 PAK4 PALM2AKAP2 PALS1 PARD3 PARP1 PARP4 PARVA PARVB PATJ PAXIP1 PBRM1 PCBP1
PCBP2 PCF11 PCM1 PCMT1 PCNA PCNT PDCD6 PDCD6IP PDHB PDIA6 PDLIM7 PDXK PDZD11 PEF1 PELO PELP1 PFKM PFKP PFN1 PGK1 PHB1 PHB2 PHF8 PHGDH PHLDB2
PICALM PIK3R4 PKM PKMYT1 PKN2 PKP3 PKP4 PLEC PLEKHA1 PLEKHA5 PLEKHA7 PLEKHG1 PLK1 PLOD1 PLRG1 PMF1 PNMA2 PNN POGZ POLD1 POLE POLE3 POLE4 POLR1C POLR2A
POLR2B POLR2C POLR2D POLR2E POLR2F POLR2G POLR2H POLR2I POLR2J POLR2L POLR3D POLR3E PPFIA1 PPFIBP1 PPIA PPIG PPL PPM1D PPP1CA PPP1CC PPP1R12A PPP1R13B PPP2R1A PPP2R1B PPP2R2A
PRCC PRDX1 PRDX2 PRDX3 PRKAG1 PRKCI PRKDC PRP4K PRPF19 PRPF3 PRPF40A PRPF6 PRPF8 PSMA1 PSMA2 PSMA3 PSMA4 PSMA5 PSMA6 PSMA7 PSMA8 PSMB1 PSMB10 PSMB2 PSMB3
PSMB4 PSMB5 PSMB6 PSMB7 PSMB8 PSMB9 PSMC1 PSMC2 PSMC3 PSMC4 PSMC5 PSMC6 PSMD1 PSMD10 PSMD11 PSMD12 PSMD13 PSMD14 PSMD2 PSMD3 PSMD4 PSMD5 PSMD6 PSMD7 PSMD8
PSMD9 PSME1 PSME2 PSME3 PSME4 PSMF1 PSTPIP2 PTBP1 PTBP2 PTBP3 PTPN13 PTPN14 PTTG1 PUF60 PUM1 PUM2 PURA PWP1 RACGAP1 RAD18 RAD21 RAD50 RADIL RAE1 RALY
RANBP2 RANGAP1 RASAL2 RASSF5 RAVER1 RBBP4 RBBP5 RBBP7 RBM10 RBM14 RBM15 RBM17 RBM39 RBM4 RBM45 RBM7 RBMX RBMXL2 RCBTB1 RCN1 RCN2 RCOR1 RFC2 RFC3 RFC4
RFC5 RFX1 RFX5 RIF1 RING1 RIOK1 RNF130 RNF17 RNF2 RNF32-DT RNPS1 ROCK2 RPAP1 RPAP2 RPAP3 RPL11 RPL12 RPL13 RPL19 RPL21 RPL22 RPL23A RPL24 RPL3 RPL31
RPL36 RPL38 RPL4 RPL7A RPL8 RPLP0 RPLP1 RPLP2 RPS13 RPS14 RPS18 RPS19 RPS20 RPS25 RPS3 RPS4X RPS6KA4 RPS6KB2 RPS8 RPTN RSL1D1 RTCB RUVBL1 RUVBL2 RXRB
SAFB SAFB2 SAMHD1 SARS1 SART1 SCAF8 SCRIB SCYL2 SEC16A SEC23A SEC23B SEC24C SEC31B SEH1L SENP3 SEPTIN7 SEPTIN9 SERBP1 SERPINB5 SETX SF3A1 SF3A2 SF3A3 SF3B1 SF3B2
SF3B3 SF3B4 SFI1 SFPQ SHC1 SHMT1 SHOC2 SHROOM3 SIN3A SIPA1L1 SIPA1L2 SIPA1L3 SIRT7 SKP1 SKP2 SLC16A1 SLC25A13 SLC25A5 SLC25A6 SMARCA2 SMARCA5 SMARCAD1 SMARCB1 SMARCC1 SMARCC2
SMARCD1 SMARCE1 SMC1A SMC2 SMC3 SMC4 SMCHD1 SMN2 SNAPC4 SND1 SNRNP200 SNRNP40 SNRNP70 SNRPA SNRPA1 SNRPB SNRPB2 SNRPC SNRPD1 SNRPD3 SNRPE SNUPN SNW1 SNX12 SNX2
SORBS1 SOX2 SPC24 SPC25 SPECC1 SPEN SPICE1 SPRR2A SPRR2B SPRR2E SPTAN1 SPTBN1 SPTBN2 SQSTM1 SREK1 SRP19 SRP54 SRP68 SRP72 SRRM1 SRRM2 SRSF1 SRSF11 SRSF2 SRSF3
SRSF4 SRSF5 SRSF6 SRSF7 SSB SSBP1 SSUH2 SSX2IP STAB1 STAG1 STAG2 STAT3 STK24 STK3 STK4 STXBP4 SUGT1 SUMO1 SUPT16H SUPV3L1 SVIL SYMPK SYNCRIP TAF12 TAF15
TAF5L TAF9 TANC2 TAOK1 TARDBP TBK1 TBKBP1 TBL1XR1 TCHP TCOF1 TCP1 TFG TGM3 THAP1 THOC1 THOC2 THRAP3 TIA1 TIAL1 TIMM50 TJP1 TJP2 TLN1 TLN2 TMEM160
TMOD3 TMPO TNFAIP2 TNPO1 TNRC6B TOR1AIP1 TOX4 TP53BP1 TP53BP2 TPR TPX2 TRA2A TRAP1 TRIM21 TRIM27 TRIM28 TRIM29 TRIM33 TRIM37 TRIP12 TRIP13 TRMT1L TRPS1 TRRAP TRUB1
TSG101 TTK TTN TUBA1C TUBA3C TUBA3E TUBA4A TUBB TUBB1 TUBB2A TUBB3 TUBB4B TUBB6 TUBG1 TUBGCP2 TUBGCP3 TUBGCP4 TUFM TWF1 TXN TYMP U2AF1 U2AF2 U2SURP UBA5
UBA52 UBC UBE2C UBE2D1 UBE2M UBE2N UBE2Q1 UBE2S UBL4A UBN1 UBR4 UBR5 UBTF UCHL5 UMPS UNC45A UPF1 UPF2 USO1 USP10 USP24 USP39 USP48 USP54 USP9X
UTRN VASP VBP1 VIM VPS33A VPS33B VPS36 VPS51 VRK1 WAPL WDR18 WDR33 WDR48 WDR5 WEE1 WIZ WRNIP1 XPNPEP3 XPO5 XPO6 XRCC5 XRCC6 XRN2 YAE1 YBX3
YEATS4 YLPM1 YTHDC2 YWHAE YWHAH YY1 ZBTB7C ZBTB9 ZC3HC1 ZCCHC10 ZNF207 ZNF281 ZNF326 ZNF638 ZNRD2 ZWINT
